sensory perception
Xenopus tropicalis, Gene Ontology annotations

The series of events required for an organism to receive a sensory stimulus, convert it to a molecular signal, and recognize and characterize the signal. This is a neurological process.

Identifier: GO:0007600
Parent terms: is a nervous system process
Child terms with annotated genes: sensory perception of chemical stimulus (461); sensory perception of pain (11); detection of stimulus involved in sensory perception (152); sensory perception of temperature stimulus (1); sensory perception of light stimulus (114); sensory perception of mechanical stimulus (39); equilibrioception (3)
Aspect: biological process
Further genes annotated only to more specific terms: 621
Evidence codes: IBA biological aspect of ancestor; IEA electronic annotation

Genes annotated directly (3):
- arrb1 (arrestin beta 1): involved in, IBA
- sag (S-antigen visual arrestin): involved in, IBA
- nxnl2 (nucleoredoxin like 2): acts upstream of or within, IEA
